microRNA set: FZD7
Species: Homo sapiens
Database: miEAA, miRTarBase mature

microRNAs (33):
hsa-miR-6805-5p, hsa-miR-940, hsa-miR-1207-5p, hsa-miR-4728-5p, hsa-miR-4654, hsa-miR-486-3p, hsa-miR-765, hsa-miR-215-5p, hsa-miR-6722-3p, hsa-miR-6755-5p, hsa-miR-142-3p, hsa-miR-1909-3p, hsa-miR-6785-5p, hsa-miR-542-3p, hsa-miR-6825-5p, hsa-miR-27b-3p, hsa-miR-548m, hsa-miR-3150b-3p, hsa-miR-192-5p, hsa-miR-1-3p, hsa-miR-6883-5p, hsa-miR-4763-3p, hsa-miR-4306, hsa-miR-485-5p, hsa-miR-7106-5p,
hsa-miR-185-5p, hsa-miR-149-3p, hsa-miR-6721-5p, hsa-miR-4644, hsa-miR-3937, hsa-miR-4784, hsa-miR-4769-5p, hsa-miR-145-5p
